microRNA set: OSER1
Species: Homo sapiens
Database: miEAA, miRTarBase mature

microRNAs (1):
- hsa-miR-218-5p
